Gene list: hsa-miR-212
Species: Homo sapiens
Database: Harmonizome dataset TargetScan Predicted Conserved microRNA Targets
Link: http://www.targetscan.org/cgi-bin/targetscan/vert_70/targetscan.cgi?mirg=hsa-miR-212
Set type: microRNA
Association: target gene-microRNA associations predicted using conserved miRNA seed sequences
Measurement: association by computational motif search

Genes (403):
MEX3C, EP300, SRGAP2, CDK19, LEMD3, TIMM9, GRM3, GDF5, BRWD1, SAP30L, USP38, CACNG2, DPYSL3, HHIP, MIDEAS, CALU, USP9X, FOXA1, BOLL, CSDE1, FAM91A1, MYCBP2, SLC25A28, SOX5, LRRFIP1,
ANKRD29, CAMSAP2, CDHR3, TTK, PAIP2, SEMA4G, DAZAP2, USP9Y, NACC2, E2F5, SALL1, GAPVD1, NTNG1, SREBF1, MAPKAP1, LSM11, SERP1, JOSD1, TJAP1, GTF2H1, ADCY3, APAF1, CLMN, SLC26A7, H2AZ1,
DYNC1LI2, ANP32A, DYRK2, AMOT, GPD2, MIA3, PDE7A, SLC30A6, CCN2, NREP, CDC40, MED9, ACVR2B, SS18, PCDH10, SPRY1, TUT4, SIRT1, EPB41, CBLL1, SSH2, SEMA6A, RAB15, RPP14, FOXO3,
HIP1R, BCAN, SGK3, ARHGEF11, ANKRD40, C8orf44-SGK3, DCC, TMEM106B, TLN2, SETD5, FBXO21, MAPK3, LARGE1, CSRNP3, SLC6A1, CAMTA1, SLC31A1, CREB5, ISL1, SPPL3, INTS6, RASA1, CFL2, TAF4B, TMEM51,
COL5A2, RGS7BP, PALM2AKAP2, PTBP2, SCN2A, MAPT, KCNJ18, VPS41, LIN28B, SCN3A, HUNK, GOLM1, SCN1A, DUSP9, NRG2, HMGXB4, EGR1, KDM5B, C19orf47, DIPK2B, RBM12, SPAST, ARHGAP32, RB1, TUSC2,
LZTS3, HBEGF, SPTSSA, NRCAM, ETV1, L3MBTL3, HNRNPU, CELSR3, SLAIN2, MEF2A, ARFGAP2, CCDC71L, BTAF1, SLC23A2, SRGAP1, KIAA1549, OTUD3, ZSWIM6, FKBP2, RFX3, FGF7, ABHD5, SMAD2, NFYA, ZFC3H1,
TADA2B, PCGF3, QTMAN, TRMT13, NMNAT2, GRSF1, FAT2, DNAJA2, FEM1C, KCNJ12, CNOT2, EXTL2, PAPOLA, CC2D1B, RTF1, TCF7L1, CAPRIN1, SLC2A1, H3-3B, PPP2R5C, JMY, NR4A2, ARIH1, SV2A, SLC6A3,
OSBPL8, TCF15, BRCA1, EIF4A2, KCNK2, DGCR8, SMAD5, DCUN1D3, RAB1A, NMT2, ANKRD34C, ZNF395, CBFA2T2, JPT1, ARID1B, IQSEC1, PPP2CB, FAM167A, ZFHX4, RAP2B, SPRYD7, FBXL20, ELOC, CRACD, GNB1,
PRICKLE2, ARX, CLYBL, TAMALIN, HIC2, TMEM43, ZBTB18, BICRAL, RAB6B, ABCG4, ZNF644, BNIP2, ADAMTS6, RNF24, FOXP2, HSD11B1, CPSF6, HAO1, CHRNA5, KHDRBS2, SPIN1, GATA2, TSC22D3, SP8, NCALD,
BNC2, KDM5A, CDKN1A, ETNK1, MMGT1, NET1, ARHGEF40, EIF2S3, RORA, PDE10A, PRR14L, DOK4, TSHZ2, SLITRK2, ZNF292, NFIB, POM121, POM121C, CHD1, CEMIP2, MECOM, MAP3K3, HMGA2, SEC16A, DIAPH1,
TMED5, FBXW11, BTG2, SALL3, C21orf91, TMEM178B, PAX7, VTI1A, AMD1, MAPKBP1, PSMA2, TCF7L2, OLFM1, PPP2R5E, GMFB, DYNLL2, CDC42BPA, SEC62, YWHAG, BTBD7, KITLG, MMP16, FXR1, PRKD1, GNA12,
CRK, COL4A4, CHST11, ARID2, MAMDC2, SOX4, PDE5A, RAPGEF5, C11orf87, PAN3, MTMR10, MAPK1IP1L, CCDC88A, KSR2, BMP3, ABR, SAMTOR, MEIS1, ARHGEF10, PTCH1, MEPCE, ITPKB, ANO1, HAPLN1, FBXO28,
ZNF362, B4GALT6, DCUN1D4, ADAMTS5, TMEM185B, GIGYF1, FBXW7, PEA15, STX16, PAM, RAPH1, VAPA, ARHGAP5, PXN, MBP, ASB1, ACVR1, ZFYVE1, QKI, PIK3R3, SIX4, AEBP2, YIPF6, TUSC3, NOVA1,
RASSF3, UBN1, KDM5C, SLTM, KBTBD13, ZNF236, FOXO1, BBX, CLASP2, SPRED1, PDE7B, ZNF516, CWF19L1, CRTC1, TRIB2, FGFR3, GAB1, SHANK2, AFF4, ZNF652, SMARCA5, IRF1, COLQ, KCNA6, PHF20L1,
SLC12A6, NAP1L1, SAMD12, AFF2, LMLN, RUNX1T1, SNX18, SRSF1, ZEB2, KDM7A, ATXN1, DCAF8, CTDSPL2, SNX30, OTULIN, KIF21B, CUX1, NCOR1, FOXP1, KCMF1, BSN, FRS2, ARK2N, MIB1, CCDC117,
SLC1A2, FRMPD4, PPM1E, ALG10B, FOXN3, PPP3CA, MAPK1, MITF, PRRT2, MAF, SOX6, ZFX, ELFN2, DESI2, KCNN3, ESRRG, NFAT5, GSK3B, CCNT2, RC3H1, KPNA1, TEAD1, PHIP, MTF1, AGO1,
MEX3A, ZBTB34, MECP2
